GO term: glucuronoarabinoxylan endo-1,4-beta-xylanase activity
Species: Arabidopsis thaliana
Database: Gene Ontology annotations
Description: Catalysis of the endohydrolysis of (1->4)-beta-D-xylosyl links in some glucuronoarabinoxylans.
Identifier: GO:0033940
Parent terms: is a xylanase activity
Aspect: molecular function
Evidence codes: IDA direct assay

Genes annotated directly (1):
- AT1G68470 (Exostosin family protein): enables, IDA PMID:39001592
